Gene list: APILIMOD-UP SARS-COV-2-S6-1
Species: Homo sapiens
Database: Enrichr library Enrichr Users Contributed Lists 2020
Set type: gene lists contributed by users
Resource: https://maayanlab.cloud/Enrichr

Up-regulated or higher (39):
ATF3, CD14, NFKBIA, PIM1, GADD45B, PHLDA1, CXCL2, JUNB, CSRNP1, NR4A1, NFKBID, NFKBIZ, MAFF, OAS1, TNFAIP3, DUSP4, PPP1R15A, CCNL1, IER5, OSM, CXCL1, CD68, TRAF1, EGR2, IRF1,
BHLHE40, GPBP1, SQSTM1, FOS, IFRD1, CD83, JUN, DDIT3, DUSP1, SMIM3, KLF10, SOCS3, CXCL3, PTGS2
